Organism: Mus musculus
Source: Enrichr library Azimuth 2023
Set type: marker genes of a cell type
Resource: https://azimuth.hubmapconsortium.org/

Genes (9):
Ca10, Arhgap31, Cdh12, Cdh18, Galntl6, Hs3st4, Ncam2, Pld5, Ptprt

Gene list: Mouse Motor Cortex-cluster-Pld5+ Layer 5 Glutamatergic Neuron, Intratelencephalon-Projecting 1
